Organism: Homo sapiens
Source: Enrichr library DisGeNET
Set type: genes associated with a disease
Resource: https://www.disgenet.org

Genes (23):
- ALG1 (ALG1 chitobiosyldiphosphodolichol beta-mannosyltransferase)
- ALG12 (ALG12 alpha-1,6-mannosyltransferase)
- APC2 (APC regulator of Wnt signaling pathway 2)
- CD96 (CD96 molecule)
- COG7 (component of oligomeric golgi complex 7)
- DLL3 (delta like canonical Notch ligand 3)
- ERCC1 (ERCC excision repair 1, endonuclease non-catalytic subunit)
- ERCC2 (ERCC excision repair 2, TFIIH core complex helicase subunit)
- ERCC5 (ERCC excision repair 5, endonuclease)
- ERCC6 (ERCC excision repair 6, chromatin remodeling factor)
- HES7 (hes family bHLH transcription factor 7)
- IRF8 (interferon regulatory factor 8)
- LFNG (LFNG O-fucosylpeptide 3-beta-N-acetylglucosaminyltransferase)
- MESP2 (mesoderm posterior bHLH transcription factor 2)
- NSD1 (nuclear receptor binding SET domain protein 1)
- PCCA (propionyl-CoA carboxylase subunit alpha)
- PCCB (propionyl-CoA carboxylase subunit beta)
- PDE4D (phosphodiesterase 4D)
- PRKAR1A (protein kinase cAMP-dependent type I regulatory subunit alpha)
- RIPPLY2 (ripply transcriptional repressor 2)
- SETD2 (SET domain containing 2, histone lysine methyltransferase)
- TBXAS1 (thromboxane A synthase 1)
- TPI1 (triosephosphate isomerase 1)

Gene set: Abnormality of immune system physiology
